# optic primordium

Organism: Danio rerio
Source: FishEnrichr library Phenotype GeneRIF Predicted zscore
Set type: genes predicted for the term from their co-expression with genes already linked to it

Genes (98):
- pou5f3 (POU domain, class 5, transcription factor 3)
- bmp2b (bone morphogenetic protein 2b)
- elavl1a (ELAV like RNA binding protein 1a)
- rarab (retinoic acid receptor, alpha b)
- pcdh18b (protocadherin 18b)
- sox11b (SRY-box transcription factor 11b)
- ajuba (ajuba LIM protein)
- snai1a (snail family zinc finger 1a)
- bms1 (BMS1 ribosome biogenesis factor)
- vox (ventral homeobox)
- sall4 (spalt-like transcription factor 4)
- ephb4b (eph receptor B4b)
- fzd7b (frizzled class receptor 7b)
- rbmx (RNA binding motif protein X-linked)
- rasl11b (RAS-like, family 11, member B)
- cdkn1ca (cyclin dependent kinase inhibitor 1Ca)
- fgfr1a (fibroblast growth factor receptor 1a)
- ryk (receptor like tyrosine kinase)
- igf2bp1 (insulin like growth factor 2 mRNA binding protein 1)
- wls (Wnt ligand secretion mediator)
- snw1 (SNW domain containing 1)
- sae1 (SUMO1 activating enzyme subunit 1)
- ddx27 (DEAD-box helicase 27)
- alcamb (activated leukocyte cell adhesion molecule b)
- pnn (pinin, desmosome associated protein)
- dkc1 (dyskerin pseudouridine synthase 1)
- sox11a (SRY-box transcription factor 11a)
- ncaph (non-SMC condensin I complex, subunit H)
- pbx4 (pre-B-cell leukemia transcription factor 4)
- prim1 (DNA primase subunit 1)
- actl6a (actin like 6A)
- tcf3a (transcription factor 3a)
- hcfc1a (host cell factor C1a)
- wnt5b (wingless-type MMTV integration site family, member 5b)
- smarca4a (SWI/SNF related BAF chromatin remodeling complex subunit ATPase 4a)
- esco2 (establishment of sister chromatid cohesion N-acetyltransferase 2)
- dvl2 (dishevelled segment polarity protein 2)
- hes3 (hes family bHLH transcription factor 3)
- apela (apelin receptor early endogenous ligand)
- foxc1a (forkhead box C1a)
- rad21a (RAD21 cohesin complex component a)
- etv4 (ETS variant transcription factor 4)
- crabp2b (cellular retinoic acid binding protein 2, b)
- boc (BOC cell adhesion associated, oncogene regulated)
- vrtn (vertebrae development associated)
- smo (smoothened, frizzled class receptor)
- ddx39ab (DExD-box helicase 39Ab)
- ssrp1a (structure specific recognition protein 1a)
- dlx2a (distal-less homeobox 2a)
- dld (deltaD)
- nucleolin (nucleolin multifunctional protein)
- selenoh (selenoprotein H)
- meis3 (myeloid ecotropic viral integration site 3)
- ezh2 (enhancer of zeste 2 polycomb repressive complex 2 subunit)
- fbl (fibrillarin rRNA 2'-O-methyltransferase)
- pes1 (pescadillo ribosomal biogenesis factor 1)
- fzd7a (frizzled class receptor 7a)
- gsc (goosecoid)
- snu13b (SNU13 homolog, small nuclear ribonucleoprotein b (U4/U6.U5))
- stm (starmaker)
- lamb1a (laminin subunit beta 1a)
- nrarpa (NOTCH regulated ankyrin repeat protein a)
- znf503 (zinc finger protein 503)
- sox3 (SRY-box transcription factor 3)
- nog1 (noggin 1)
- tp53 (tumor protein p53)
- arf1 (ARF GTPase 1)
- plod1a (procollagen-lysine, 2-oxoglutarate 5-dioxygenase 1a)
- vangl2 (VANGL planar cell polarity protein 2)
- her8a (hairy-related 8a)
- lfng (LFNG O-fucosylpeptide 3-beta-N-acetylglucosaminyltransferase)
- etv5b (ETS variant transcription factor 5b)
- ctcf (CCCTC-binding factor (zinc finger protein))
- amotl2a (angiomotin like 2a)
- tbxta (T-box transcription factor Ta)
- her7 (hairy and enhancer of split related-7)
- ror2 (receptor tyrosine kinase-like orphan receptor 2)
- her1 (hairy-related 1)
- id1 (inhibitor of DNA binding 1, HLH protein)
- sfrp1a (secreted frizzled-related protein 1a)
- akap12b (A-kinase anchoring protein 12b)
- hdac1 (histone deacetylase 1)
- gli2b (GLI family zinc finger 2b)
- gpc4 (glypican 4)
- rac1a (Rac family small GTPase 1a)
- asb11 (ankyrin repeat and SOCS box containing 11)
- tbx16 (T-box transcription factor 16)
- gspt1l (G1 to S phase transition 1, like)
- gli2a (GLI family zinc finger 2a)
- e2f7 (E2F transcription factor 7)
- ybx1 (Y box binding protein 1)
- nipblb (NIPBL cohesin loading factor b)
- gar1 (GAR1 ribonucleoprotein)
- efnb2b (ephrin B2b)
- yap1 (Yes1 associated transcriptional regulator)
- prickle1b (prickle homolog 1b)
- tdgf1 (teratocarcinoma-derived growth factor 1)
- slc43a1a (solute carrier family 43 member 1a)
